Gene set: PMC2930807__F4
Species: Homo sapiens
Database: Harmonizome dataset PFOCR Pathway Figure Associations 2024
Description: Gene pathway analysis (Pathway Figure Optical Character Recognition, )
Study: PMC2930807
Link: https://pfocr.wikipathways.org/figures/PMC2930807__F4.html
Set type: pathway
Association: protein-pathway associations extracted from figures in published literature
Measurement: association by literature curation

Genes (26):
SORBS1 ACACA ACTN2 PRKAR2B SPRED2 PYGM MC2R FZD4 PRKAA2 PYGL ADIPOQ GSK3B ABLIM3 ACSL1 PPARA LIPE PCK1 GNAI1 PDE3B TNNC2 LPL ITPKB ATP2A1 FLT1 CREBBP
GSN
